# mitochondrial complex V (ATP synthase) deficiency nuclear type 2

Organism: Mus musculus
Source: Alliance of Genome Resources disease annotations
Evidence codes: IEA electronic annotation

A mitochondrial complex V (ATP synthase) deficiency that has material basis in mutation in the TMEM70 gene on chromosome 8q21.

Associated genes (1):
- Tmem70 (transmembrane protein 70): implicated via orthology, IEA based on TMEM70 (Hsa)

Identifier: DOID:0060331
Synonyms: MC5DN2; mitochondrial complex V (ATP synthase) deficiency, TMEM70 type; neonatal mitochondrial encephalocardiomyopathy due to ATP synthase deficiency; nuclearly-encoded mitochondrial complex V (ATP synthase) deficiency 2
Parent terms: is a mitochondrial complex V (ATP synthase) deficiency; is a mitochondrial encephalomyopathy
